# Coffin-Siris syndrome 1

Organism: Homo sapiens
Source: GenCC gene-disease validity submissions

Genes (1):
- ARID1B (AT-rich interaction domain 1B): strong (autosomal dominant, Ambry Genetics); strong (autosomal dominant, Labcorp Genetics (formerly Invitae)) PMID:24674232 PMID:25674384; definitive (autosomal dominant, G2P) PMID:22405089 PMID:22426308; strong (autosomal dominant, PanelApp Australia)

Identifier: MONDO:0007617
